# L-histidine transmembrane transport

Organism: Rattus norvegicus
Source: Gene Ontology annotations
Aspect: biological process
Evidence codes: IBA biological aspect of ancestor; IDA direct assay; ISO sequence orthology; ISS sequence or structural similarity

The directed movement of L-histidine across a membrane.

Genes annotated directly (4):
- Slc38a5 (solute carrier family 38, member 5): involved in, IDA PMID:15218073; IBA; ISO
- Slc38a3 (solute carrier family 38, member 3): involved in, IDA PMID:10619430
- Slc66a1 (solute carrier family 66 member 1): involved in, ISO
- Slc25a29 (solute carrier family 25 member 29): involved in, ISS; ISO

Further genes annotated to more specific terms (2):
Slc15a4 Slc7a1

Identifier: GO:0089709
Parent terms: is a aromatic amino acid transport; is a azole transmembrane transport; is a L-alpha-amino acid transmembrane transport
Child terms with annotated genes: L-histidine transmembrane export from vacuole (1); L-histidine import across plasma membrane (2)
